# positive regulation of cap-dependent translational initiation

Organism: Sus scrofa
Source: Gene Ontology annotations
Aspect: biological process
Evidence codes: IEA electronic annotation

Any process that activates or increases the frequency, rate or extent of cap-dependent translational initiation.

Genes annotated directly (2):
- PKP1 (plakophilin 1): involved in, IEA
- NCK1 (NCK adaptor protein 1): involved in, IEA

Identifier: GO:1903676
Synonyms: up regulation of cap-dependent translational initiation; up-regulation of cap-dependent translational initiation; upregulation of cap-dependent translational initiation
Parent terms: is a regulation of cap-dependent translational initiation; is a positive regulation of cytoplasmic translational initiation
Regulates: positively regulates cap-dependent translational initiation
